Disease: combined oxidative phosphorylation deficiency 18
Species: Danio rerio
Database: Alliance of Genome Resources disease annotations
Description: A combined oxidative phosphorylation deficiency characterized by intrauterine growth retardation, hypotonia, visual impairment, speech delay, and lactic acidosis that has material basis in homozygous or compound heterozygous mutation in the SFXN4 gene on chromosome 10q26.11.
Identifier: DOID:0111484
Synonyms: COXPD18; growth and developmental delay-hypotonia-vision impairment-lactic acidosis syndrome; SFXN4-RELATED CONDITION
Parent terms: is a autosomal recessive disease; is a combined oxidative phosphorylation deficiency
Evidence codes: IEA electronic annotation

Associated genes (1):
- sfxn4 (sideroflexin 4): implicated via orthology, IEA based on SFXN4 (Hsa)
